Organism: Caenorhabditis elegans
Source: WormEnrichr library Coexpression Predicted GO Biological Process 2018
Set type: genes predicted for the term from their co-expression with genes already linked to it

Genes (59):
- ani-1 (Anillin-like protein 1)
- asd-1 (RRM domain-containing protein)
- cbp-1 (Protein cbp-1)
- cdc-14 (Tyrosine-protein phosphatase cdc-14)
- cdl-1 (Histone RNA hairpin-binding protein)
- ced-4 (Cell death protein 4)
- ced-9 (Apoptosis regulator ced-9)
- cfp-1 (CXXC-type zinc finger protein 1)
- cnt-2 (Arf-GAP with ANK repeat and PH domain-containing protein cnt-2)
- csk-1 (Serine-threonine/tyrosine-protein kinase catalytic domain-containing protein;Tyrosine-protein kinase csk-1)
- cyk-4 (Rac GTPase-activating protein 1)
- daf-18 (Phosphatidylinositol 3,4,5-trisphosphate 3-phosphatase and dual-specificity protein phosphatase daf-18)
- dcap-2 (m7GpppN-mRNA hydrolase dcap-2)
- dpy-27 (Chromosome condensation protein dpy-27)
- dpy-28 (Condensin complex subunit 1)
- ekl-4 (DNA methyltransferase 1-associated protein 1)
- emb-5 (Suppressor of Ty 6 homolog)
- epc-1 (Enhancer of polycomb-like protein)
- evl-18 (Cell division control protein 45 homolog)
- fcd-2 (FANCD2)
- hcp-6 (Condensin-2 complex subunit hcp-6)
- hmr-1 (Cadherin-related hmr-1)
- jmjd-2 (Lysine-specific demethylase 4)
- kin-4 (non-specific serine/threonine protein kinase)
- lat-1 (Latrophilin-like protein 1)
- let-418 (Protein let-418)
- let-526 (ARID domain-containing protein)
- let-765 (Protein strawberry notch homolog)
- mbk-2 (Dual specificity tyrosine-phosphorylation-regulated kinase mbk-2)
- mes-4 (Histone-lysine N-methyltransferase mes-4)
- mtm-3 (Phosphatidylinositol-3,5-bisphosphate 3-phosphatase MTMR3)
- npp-8 (Nucleoporin Nup133/Nup155-like C-terminal domain-containing protein;Nucleoporin Nup133/Nup155-like N-terminal domain-containing protein;Nucleoporin_N domain-containing protein)
- nyn-2 (Zc3h12a-like Ribonuclease NYN domain-containing protein)
- pbrm-1 (Bromo domain-containing protein;HMG box domain-containing protein)
- phf-10 (PHD finger protein 10;PHD-type domain-containing protein)
- pig-1 (Maternal embryonic leucine zipper kinase)
- pola-1 (DNA polymerase)
- pole-1 (DNA polymerase epsilon catalytic subunit)
- prp-8 (Pre-mRNA-splicing factor 8 homolog)
- rbr-2 (Lysine-specific demethylase rbr-2)
- rict-1 (RICTOR_N domain-containing protein;Rapamycin-insensitive companion of mTOR domain-containing protein)
- scc-1 (Sister chromatid cohesion protein 1)
- scc-3 (Cohesin subunit scc-3)
- set-16 (PHD-type domain-containing protein)
- sin-3 (Paired amphipathic helix protein sin-3)
- sup-17 (Disintegrin and metalloproteinase domain-containing protein 10 homolog)
- sur-2 (Mediator of RNA polymerase II transcription subunit 23)
- taf-2 (Transcription initiation factor TFIID subunit 2)
- tam-1 (RING-type domain-containing protein)
- top-2 (DNA topoisomerase 2 top-2)
- trr-1 (Transcription-associated protein 1)
- ubr-5 (E3 ubiquitin-protein ligase UBR5)
- unc-40 (Netrin receptor unc-40)
- unc-71 (Disintegrin and metalloproteinase domain-containing protein unc-71)
- unc-84 (Nuclear migration and anchoring protein unc-84)
- vab-1 (Ephrin receptor 1)
- wnk-1 (Serine/threonine-protein kinase WNK)
- xpo-1 (Exportin-1 C-terminal domain-containing protein;Importin N-terminal domain-containing protein)
- ztf-8 (C2H2-type domain-containing protein)

Gene set: engulfment of apoptotic cell (GO:0043652)
